Relations of Homo sapiens RBBP8 in curated interaction databases, through Pathway Commons

RBBP8 interacts with AATF (IntAct) [PMID 10783144]; ABRAXAS1 (IntAct) [PMID 17525340]; AP3B1 (BioGRID) [PMID 31636387]; ATM (BioGRID/HPRD) [PMID 10608806, 10910365, 22544744, 23468639]; BARD1 (BioGRID/HPRD) [PMID 10764811, 16391231, 20351172, 21335604, 25252691]; BLM (BioGRID) [PMID 36092721]; BRCA1 (BIND/IntAct/DIP/BioGRID/HPRD) [PMID 9738006, 9811458, 10196224, 10764811, 10910365, 11689934 and 34 more]; BRCA2 (IntAct/DIP) [PMID 19369211]; BRIP1 (IntAct/DIP) [PMID 19369211]; BRIX1 (BioGRID) [PMID 26387952]; CDK5RAP2 (IntAct) [PMID 35709258]; CLU (IntAct/BioGRID) [PMID 21988832]; COP1 (BioGRID) [PMID 37689310]; CTBP1 (IntAct/DIP/BioGRID/HPRD) [PMID 9535825, 10196224, 10449734, 16287852, 26807646, 31636387]; CTBP2 (IntAct/DIP/BioGRID) [PMID 21988832, 26807646, 31636387]; CTNNA2 (BioGRID) [PMID 31636387]; CUL3 (BioGRID) [PMID 27561354]; DEFA1 (BioGRID) [PMID 26387952]; DEFA1B (BioGRID) [PMID 26387952]; DHX16 (BioGRID) [PMID 31636387]; DNA2 (BioGRID) [PMID 25909997]; E2F1 (BIND) [PMID 12808131]; EEF1A1 (IntAct/BioGRID) [PMID 21988832, 31636387]; ERCC6 (BioGRID) [PMID 31501894]; ERP44 (IntAct/BioGRID) [PMID 28514442, 33961781].
RBBP8 interacts with EXD2 (IntAct/DIP/BioGRID) [PMID 26807646]; EXO1 (IntAct/DIP/BioGRID) [PMID 21052091, 24705021, 26807646]; FANCD2 (BioGRID) [PMID 24556218, 24794430, 24794434, 31180492]; FTL (BioGRID) [PMID 33961781]; FXR2 (IntAct/BioGRID/HPRD) [PMID 16189514]; FZR1 (BioGRID) [PMID 25349192]; GPKOW (BioGRID) [PMID 31636387]; H2AX (IntAct/DIP/BioGRID) [PMID 22773103, 31501894]; H4C1 (BioGRID) [PMID 31636387]; H4C11 (BioGRID) [PMID 31636387]; H4C12 (BioGRID) [PMID 31636387]; H4C13 (BioGRID) [PMID 31636387]; H4C14 (BioGRID) [PMID 31636387]; H4C15 (BioGRID) [PMID 31636387]; H4C16 (BioGRID) [PMID 31636387]; H4C2 (BioGRID) [PMID 31636387]; H4C3 (BioGRID) [PMID 31636387]; H4C4 (BioGRID) [PMID 31636387]; H4C5 (BioGRID) [PMID 31636387]; H4C6 (BioGRID) [PMID 31636387]; H4C8 (BioGRID) [PMID 31636387]; H4C9 (BioGRID) [PMID 31636387]; HDAC1 (BioGRID) [PMID 34709266]; HDAC2 (BioGRID) [PMID 31636387]; HDGFL2 (BioGRID) [PMID 26721387].
RBBP8 interacts with HID1 (IntAct/BioGRID/HPRD) [PMID 16189514]; HSP90AB1 (BioGRID) [PMID 31636387]; HSPA4 (BioGRID) [PMID 35271311]; HSPA5 (BioGRID) [PMID 31636387]; IGFBP7 (IntAct/BioGRID) [PMID 21988832]; IKBKG (IntAct/BioGRID) [PMID 21988832]; IKZF1 (BioGRID/HPRD) [PMID 11959865]; IKZF3 (HPRD) [PMID 12015313]; ITFG1 (BioGRID) [PMID 25437307]; KDM1A (BioGRID) [PMID 34709266]; KIF7 (IntAct/BioGRID) [PMID 26496610]; KLHL15 (BioGRID) [PMID 27561354, 33961781, 35219381]; LDB1 (HPRD) [PMID 11751867]; LIMS1 (IntAct/BioGRID/HPRD) [PMID 16189514, 31515488]; LMO1 (IntAct/BioGRID) [PMID 25416956]; LMO2 (BIND/HPRD) [PMID 11751867]; LMO4 (BIND/IntAct/BioGRID/HPRD) [PMID 11751867, 12925972, 25416956, 26387952]; LRRK2 (IntAct) [PMID 24947832]; MAP2K4 (IntAct/BioGRID) [PMID 21988832]; MAX (BIND) [PMID 12808131]; MDM2 (BioGRID) [PMID 24147044]; MRE11 (IntAct/DIP/BioGRID) [PMID 21052091, 22231403, 25349192, 25558984, 26387952, 26807646 and 4 more]; MYC (BIND) [PMID 12808131]; NBN (IntAct/DIP/BioGRID) [PMID 18171670, 22565321, 23468639, 25558984, 26387952, 27561354 and 2 more]; NTAQ1 (IntAct/BioGRID/HPRD) [PMID 16189514].
RBBP8 interacts with NUP43 (BioGRID) [PMID 37689310]; PALB2 (IntAct/DIP/BioGRID) [PMID 19369211]; PAN2 (BioGRID) [PMID 33097710]; PBX3 (BioGRID) [PMID 31636387]; PCMT1 (BioGRID) [PMID 31636387]; PCNA (BioGRID/HPRD) [PMID 19342888]; PDLIM7 (BioGRID) [PMID 31636387]; PELI1 (BioGRID) [PMID 30952868]; PELI2 (BioGRID) [PMID 34674267]; PHF21A (BioGRID) [PMID 34709266]; PIAS4 (BioGRID) [PMID 33723063]; PIN1 (IntAct/BioGRID/HPRD) [PMID 16189514, 25416956]; PIP (BioGRID) [PMID 33961781]; PIPSL (BioGRID) [PMID 33961781]; PLK1 (IntAct/BioGRID) [PMID 26496610]; POLN (BioGRID) [PMID 26269593]; PPIL2 (BioGRID) [PMID 36092721]; PRKDC (BioGRID) [PMID 10608806, 31636387]; PRRG4 (IntAct/BioGRID) [PMID 21988832]; PSIP1 (IntAct/DIP) [PMID 22773103]; RAD50 (IntAct/DIP/BioGRID) [PMID 16391231, 25558984, 27940552, 27940557, 31636387, 34921745]; RAD51 (IntAct/DIP) [PMID 19369211]; RAF1 (IntAct/BioGRID) [PMID 21988832]; RB1 (IntAct/DIP/BioGRID/HPRD) [PMID 9721205, 10449734, 10779361, 16581787, 17214969, 22773103]; RBL1 (IntAct/BioGRID/HPRD) [PMID 9721205, 16189514].
RBBP8 interacts with RBL2 (IntAct/DIP/BioGRID/HPRD) [PMID 9721205, 10449734, 16600870, 27107012, 32296183]; RCOR1 (BioGRID) [PMID 34709266]; RECQL4 (BioGRID) [PMID 29229926, 34921745]; RGS17 (IntAct/BioGRID) [PMID 21988832]; RNF138 (BioGRID) [PMID 36010636]; RNF4 (BioGRID) [PMID 33723063]; RPA1 (IntAct/DIP) [PMID 19369211]; RPA2 (BioGRID) [PMID 27940557]; SAPCD2 (BioGRID) [PMID 31636387]; SCOC (IntAct/BioGRID) [PMID 28514442, 33961781]; SDCBP (BioGRID) [PMID 31636387]; SIAH1 (BioGRID/HPRD) [PMID 14654780, 26387952]; SIAH2 (BioGRID/HPRD) [PMID 14654780, 36155803]; SNRNP40 (BioGRID) [PMID 37689310]; SPDL1 (BioGRID) [PMID 30258100]; SPEN (BioGRID) [PMID 16287852]; TAF1 (BIND) [PMID 12808131]; TAX1BP3 (BioGRID) [PMID 31636387]; TGIF2 (HPRD) [PMID 11427533]; THOC2 (IntAct/BioGRID) [PMID 26496610]; TLE3 (BioGRID) [PMID 37689310]; TMEM54 (IntAct/BioGRID) [PMID 21988832]; TOPBP1 (BioGRID) [PMID 30217970]; UBC (BioGRID) [PMID 24794430, 24794434]; UBE2I (BioGRID) [PMID 33723063, 36527749].
RBBP8 interacts with UIMC1 (IntAct/BioGRID) [PMID 17525340]; USP4 (BioGRID) [PMID 26387952, 26455393]; WDHD1 (BioGRID) [PMID 27940552, 27940557]; XRCC1 (BioGRID) [PMID 26387952]; XRCC6 (BioGRID) [PMID 31636387]; ZNF217 (BioGRID) [PMID 31636387]; ZNF350 (BioGRID) [PMID 16843262].
RBBP8 is in a complex with BACH1 (CORUM) [PMID 16391231]; BARD1 (CORUM) [PMID 16391231, 17525340]; BRCA1 (CORUM) [PMID 10196224, 11751867, 16391231, 16843262, 17525340]; CTBP1 (CORUM) [PMID 10196224, 16287852]; LDB1 (CORUM) [PMID 11751867]; LMO4 (CORUM) [PMID 11751867]; MRE11 (CORUM) [PMID 16391231]; NBN (CORUM) [PMID 16391231]; RAD50 (CORUM) [PMID 16391231]; RBPJ (CORUM) [PMID 16287852]; SPEN (CORUM) [PMID 16287852]; TOPBP1 (CORUM) [PMID 16391231]; UIMC1 (CORUM) [PMID 17525340]; ZNF350 (CORUM) [PMID 16843262].